GO term: tRNA (guanine) methyltransferase activity
Species: Bos taurus
Database: Gene Ontology annotations
Description: Catalysis of the reaction: S-adenosyl-L-methionine + guanosine in tRNA = S-adenosyl-L-homocysteine + tRNA containing methylguanine.
Identifier: GO:0016423
Synonyms: tRNA (guanosine) methyltransferase activity
Parent terms: is a tRNA methyltransferase activity; is a S-adenosylmethionine-dependent methyltransferase activity
Child terms with annotated genes: tRNA (guanine(46)-N7)-methyltransferase activity (1); tRNA (guanosine(9)-N1)-methyltransferase activity (3); tRNA (guanine(37)-N1)-methyltransferase activity (1); tRNA (guanine(18)-2'-O-ribose)-methyltransferase activity (1); tRNA (guanine(10)-N2)-methyltransferase activity (1); tRNA (guanine(26)-N2)-dimethyltransferase activity (1); tRNA (guanine(6)-N2)-methyltransferase activity (1); tRNA (guanine(27)-N2)-dimethyltransferase activity (1)
Aspect: molecular function
Evidence codes: IBA biological aspect of ancestor; IEA electronic annotation

Genes annotated directly (5):
- TARBP1 (tRNA guanosine 2 -O-methyltransferase TARBP1): enables, IEA
- THUMPD2 (THUMP domain containing 2): enables, IBA
- THUMPD3 (THUMP domain containing 3): enables, IBA
- TRMT1 (tRNA methyltransferase 1): enables, IEA
- TRMT1L (tRNA methyltransferase 1 like): enables, IEA; IBA

Further genes annotated to more specific terms (6):
TRMT11, TRMT10C, TRMT10A, METTL1, TRMT10B, TRMT5
